Cell type: Cytotoxic Memory T Cell, spleen
Species: Homo sapiens
Database: Human Reference Atlas ASCT+B tables
Located in: Periarteriolar Lymphoid Sheath (PALS)
Organ: spleen
References: https://doi.org/10.1111/j.1365-2362.2006.01626.x; https://doi.org/10.1186/s13059-019-1906-x

Gene markers (3):
GNLY+, PRF1+, GZMB+

Protein markers (4):
CD27-, CD3+, CD45RA+/-, CD8+
